# regulation of retinal cell programmed cell death (GO:0046668)

Organism: Mus musculus
Source: miEAA, GO Annotations indirect mature

microRNAs (13):
- mmu-miR-5101
- mmu-miR-381-3p
- mmu-miR-206-3p
- mmu-miR-452-5p
- mmu-miR-16-5p
- mmu-let-7d-5p
- mmu-miR-124-3p
- mmu-miR-34b-5p
- mmu-miR-1a-3p
- mmu-miR-30a-5p
- mmu-miR-495-3p
- mmu-miR-30d-5p
- mmu-miR-15a-5p
